Cordyceps militaris: curated Gene Ontology annotations
Source: UniProt-GOA
Evidence codes: ISS sequence or structural similarity

superoxide dismutase activity (molecular function, GO:0004784)
- SOD1 (Superoxide dismutase [Cu-Zn]): enables, ISS

cytoplasm (cellular component, GO:0005737)
- SOD1: located in, ISS

extracellular region (cellular component, GO:0005576)
- HYD3 (Class I hydrophobin 3): located in, ISS
- HYD4 (Class I hydrophobin 4): located in, ISS
